Organism: Saccharomyces cerevisiae S288C
Source: Saccharomyces Genome Database phenotype annotations

Genes whose perturbation gives this phenotype (6):
- FPY1 (flavin adenine dinucleotide pyrophosphatase): null, classical genetics, nonfermentable carbon source | stationary phase PMID:29902190
- SOD1 (superoxide dismutase SOD1): null, classical genetics, 1.4-fold increase in the levels of NAD+ in the null mutant PMID:36614102
- YIA6 (NAD+ transporter): overexpression, classical genetics, increase in mitochondrial NAD+, measured starting from the diauxic shift PMID:30619489
- NMA2 (nicotinamide-nucleotide adenylyltransferase NMA2): overexpression, classical genetics, significant increase in NAD+ levels relative to wt, during nutrient-abundant early log phase and nut PMID:41999890
- NMA1 (nicotinamide-nucleotide adenylyltransferase NMA1): overexpression, classical genetics, significant increase in NAD+ levels relative to wt, during nutrient-abundant early log phase and nut PMID:41999890
- SMN1 (Smn1p): null, classical genetics, order of magnitude increase in the levels of NAD+ relative to wt cells PMID:35123996

Phenotype: chemical compound accumulation: increased (NAD(+))
Parent terms: is a chemical compound accumulation: increased
